Organism: Xenopus tropicalis
Source: Gene Ontology annotations
Aspect: molecular function
Evidence codes: IBA biological aspect of ancestor; IEA electronic annotation; ISS sequence or structural similarity

Genes annotated directly (6):
- naa20 (N(alpha)-acetyltransferase 20, NatB catalytic subunit): enables, IBA
- naa10 (N(alpha)-acetyltransferase 10, NatA catalytic subunit): enables, IEA
- naa50 (N(alpha)-acetyltransferase 50, NatE catalytic subunit): enables, ISS; IBA
- naa30 (N(alpha)-acetyltransferase 30, NatC catalytic subunit): enables, IEA; IBA
- naa80 (N(alpha)-acetyltransferase 80, NatH catalytic subunit): enables, IBA
- naa60 (N(alpha)-acetyltransferase 60, NatF catalytic subunit): enables, IEA; ISS; IBA

Further genes annotated to more specific terms (2):
naa40, nat9

GO term: protein-N-terminal amino-acid acetyltransferase activity
Catalysis of the reaction: acetyl-CoA + an N-terminal L-alpha-aminoacyl-[protein] = CoA + H+ + N-terminal Nalpha-acetyl-L-alpha-aminoacyl-[protein].
Identifier: GO:0004596
Synonyms: acetyl-CoA:peptide alpha-N-acetyltransferase activity; acetyl-CoA:peptide nalpha-acetyltransferase activity; nalpha-acetyltransferase activity; peptide alpha-N-acetyltransferase activity; protein N-terminal acetyltransferase activity
Parent terms: is a protein N-acetyltransferase activity
Child terms with annotated genes: protein N-terminal-methionine acetyltransferase activity (4); tubulin N-terminal-methionine acetyltransferase activity (1); protein N-terminal-serine acetyltransferase activity (2); protein-N-terminal-glutamate acetyltransferase activity (1)
